# positive regulation of androgen secretion

Organism: Bos taurus
Source: Gene Ontology annotations
Aspect: biological process
Evidence codes: IEA electronic annotation; ISS sequence or structural similarity

Any process that activates or increases the frequency, rate or extent of androgen secretion.

Genes annotated directly (1):
- NKX3-1 (NK3 homeobox 1): involved in, ISS; IEA

Identifier: GO:2000836
Parent terms: is a positive regulation of steroid hormone secretion; is a regulation of androgen secretion
Regulates: positively regulates androgen secretion
